Organism: Mus musculus
Source: Mouse Genome Informatics, Mammalian Phenotype annotations of single-gene genotypes

Genes whose perturbation gives this phenotype (27):
- Lrrc4b (leucine rich repeat containing 4B): Lrrc4b<tm1Lex>/Lrrc4b<tm1Lex> PMID:31166939
- Npas3 (neuronal PAS domain protein 3): Npas3<tm1Ewb>/Npas3<tm1Ewb> PMID:16190882
- Arl2bp (ADP-ribosylation factor-like 2 binding protein): Arl2bp<em1Visu>/Arl2bp<em1Visu> PMID:31425546
- Atp1b2 (ATPase, Na+/K+ transporting, beta 2 polypeptide): Atp1b2<tm1Msch>/Atp1b2<tm1Msch> PMID:7525597
- Sh3pxd2a (SH3 and PX domains 2A): Sh3pxd2a<tm1b(EUCOMM)Wtsi>/Sh3pxd2a<tm1b(EUCOMM)Wtsi>
- Arx (aristaless related homeobox): Arx<tm1Kki>/Y PMID:12379852
- Bbs2 (Bardet-Biedl syndrome 2): Bbs2<tm1Vcs>/Bbs2<tm1Vcs> PMID:18032602
- Mkks (McKusick-Kaufman syndrome): Mkks<tm1Vcs>/Mkks<tm1Vcs> PMID:18032602
- Arnt2 (aryl hydrocarbon receptor nuclear translocator 2): Arnt2<tm1Yfk>/Arnt2<tm1Yfk> PMID:11318878
- Htt (huntingtin): Htt<tm6Mem>/Htt<tm8Mem> PMID:11709539
- Ssr2 (signal sequence receptor, beta): Ssr2<tm1b(EUCOMM)Wtsi>/Ssr2<tm1b(EUCOMM)Wtsi>
- Vangl2 (VANGL planar cell polarity 2): Vangl2<Lp>/Vangl2<+> PMID:923728
- Atxn1l (ataxin 1-like): Atxn1l<tm2.1Hzo>/Atxn1l<tm2.1Hzo> PMID:22014525
- Bbs1 (Bardet-Biedl syndrome 1): Bbs1<tm1Vcs>/Bbs1<tm1Vcs> PMID:18032602
- p23-ST1: p23-ST1/p23-ST1 PMID:19924295
- Bbs4 (Bardet-Biedl syndrome 4): Bbs4<tm1Vcs>/Bbs4<tm1Vcs> PMID:18032602
- Myo9a (myosin IXa): Myo9a<tm1.2Bah>/Myo9a<tm1.2Bah> PMID:19828736
- Nosip (nitric oxide synthase interacting protein): Nosip<Gt(OST138992)Lex>/Nosip<Gt(OST138992)Lex> PMID:25546391
- Bbs7 (Bardet-Biedl syndrome 7): Bbs7<tm1Vcs>/Bbs7<tm1Vcs> PMID:23572516
- Slc17a6 (solute carrier family 17 (sodium-dependent inorganic phosphate cotransporter), member 6): Slc17a6<tm1.1Kldr>/Slc17a6<tm1.1Kldr> PMID:17122055
- Wdfy3 (WD repeat and FYVE domain containing 3): Wdfy3<disc>/Wdfy3<disc> PMID:25198012
- Tuba1a (tubulin, alpha 1A): Tuba1a<em1Rstot>/Tuba1a<em1Rstot> PMID:31386652; Tuba1a<em2Rstot>/Tuba1a<em2Rstot> PMID:31386652; Tuba1a<quas>/Tuba1a<quas> PMID:31386652; 1 more
- Hsf2 (heat shock factor 2): Hsf2<tm1Mmr>/Hsf2<tm1Mmr> PMID:12032072
- Chd7 (chromodomain helicase DNA binding protein 7): Chd7<Whi>/Chd7<+> PMID:36232804
- Map1b (microtubule-associated protein 1B): Map1b<Gt(IRESBetageo)2Pgr>/Map1b<Gt(IRESBetageo)2Pgr> PMID:11085878
- Usp18 (ubiquitin specific peptidase 18): Usp18<tm1Dez>/Usp18<tm1Dez> PMID:12208842
- Sox2 (SRY (sex determining region Y)-box 2): Sox2<tm2Skn>/Sox2<tm3Skn> PMID:15240551

Phenotype: enlarged third ventricle
increased size of the narrow cleft inferior to the corpus callosum, within the diencephalon, between the paired thalami; its floor is formed by the hypothalamus, its anterior wall by the lamina terminalis, and its roof by ependyma; it communicates with the fourth ventricle by the cerebral aqueduct, and with the lateral ventricles by the interventricular foramina
Identifier: MP:0008536
Synonyms: enlarged 3rd ventricle; enlarged ventriculus tertius; increased third ventricle size
Parent terms: is a abnormal third ventricle morphology; is a enlarged brain ventricles
